# negative regulation of fibrinolysis

Organism: Xenopus laevis
Source: Gene Ontology annotations
Aspect: biological process
Evidence codes: IEA electronic annotation

Any process that stops, prevents, or reduces the frequency, rate or extent of fibrinolysis, an ongoing process that solubilizes fibrin, resulting in the removal of small blood clots.

Genes annotated directly (2):
- serpinf2.L (serpin peptidase inhibitor, clade F (alpha-2 antiplasmin, pigment epithelium derived factor), member 2 L homeolog): acts upstream of or within, IEA
- serpinf2.S (serpin peptidase inhibitor, clade F (alpha-2 antiplasmin, pigment epithelium derived factor), member 2 S homeolog): acts upstream of or within, IEA

Identifier: GO:0051918
Synonyms: down regulation of fibrinolysis; down-regulation of fibrinolysis; downregulation of fibrinolysis
Parent terms: is a positive regulation of blood coagulation; is a positive regulation of response to external stimulus; is a negative regulation of biological process; is a regulation of fibrinolysis
Regulates: negatively regulates fibrinolysis
